Organism: Xenopus laevis
Source: Alliance of Genome Resources disease annotations
Evidence codes: IEA electronic annotation

Associated genes (13):
- agtr1.L (angiotensin II receptor type 1 L homeolog): marker via orthology, IEA based on AGTR1 (Hsa)
- ifng.L (interferon gamma L homeolog): implicated via orthology, IEA based on IFNG (Hsa)
- robo2.S (roundabout guidance receptor 2 S homeolog): implicated via orthology, IEA based on ROBO2 (Hsa)
- igf1r.S (insulin like growth factor 1 receptor S homeolog): marker via orthology, IEA based on IGF1R (Hsa)
- tnxb.S (tenascin XB S homeolog): implicated via orthology, IEA based on TNXB (Hsa)
- robo2.L (roundabout guidance receptor 2 L homeolog): implicated via orthology, IEA based on ROBO2 (Hsa)
- agtr2.L (angiotensin II receptor type 2 L homeolog): implicated via orthology, IEA based on AGTR2 (Hsa)
- agtr1.S (angiotensin II receptor type 1 S homeolog): marker via orthology, IEA based on AGTR1 (Hsa)
- csf1.S (colony stimulating factor-1 S homeolog): marker via orthology, IEA based on CSF1 (Hsa)
- havcr1.L (hepatitis A virus cellular receptor 1 L homeolog): marker via orthology, IEA based on HAVCR1 (Hsa)
- igf1r.L (insulin like growth factor 1 receptor L homeolog): marker via orthology, IEA based on IGF1R (Hsa)
- ifng.S (interferon gamma S homeolog): implicated via orthology, IEA based on IFNG (Hsa)
- tnxb.L (tenascin XB L homeolog): implicated via orthology, IEA based on TNXB (Hsa)

Further genes annotated to more specific terms (13):
- bmp4.L (bone morphogenetic protein 4 L homeolog)
- bmp4.S (bone morphogenetic protein 4 S homeolog)
- dstyk.L (dual serine/threonine and tyrosine protein kinase L homeolog)
- dstyk.S (dual serine/threonine and tyrosine protein kinase S homeolog)
- mmp9.2.L (matrix metallopeptidase 9 gene 2 L homeolog)
- mmp9.2.S (matrix metallopeptidase 9 gene 2 S homeolog)
- mmp9.S (matrix metallopeptidase 9 gene 1 S homeolog)
- nrip1.L (nuclear receptor interacting protein 1 L homeolog)
- nrip1.S (nuclear receptor interacting protein 1 S homeolog)
- pax2.L (paired box 2 L homeolog)
- pax2.S (paired box 2 S homeolog)
- tbx18.L (T-box 18 L homeolog)
- tbx18.S (T-box 18 S homeolog)

Disease: vesicoureteral reflux
A ureteral disease characterized by backward flow of urine from the urinary bladder into the ureter.
Identifier: DOID:9620
Synonyms: vesico-ureteral reflux; vesicoureteral reflux 1; VUR; VUR1
Parent terms: is a ureteral disease; is a bladder disease
Child terms with annotated genes: congenital anomalies of the kidney and urinary tract (13)
